17604727
Homo sapiens, miEAA, miRBase Pubmed precursor

microRNAs (392):
hsa-let-7a-1, hsa-let-7a-2, hsa-let-7a-3, hsa-let-7b, hsa-let-7c, hsa-let-7d, hsa-let-7e, hsa-let-7f-1, hsa-let-7f-2, hsa-let-7g, hsa-let-7i, hsa-mir-1-1, hsa-mir-1-2, hsa-mir-100, hsa-mir-101-1, hsa-mir-101-2, hsa-mir-103a-1, hsa-mir-103a-2, hsa-mir-105-1, hsa-mir-105-2, hsa-mir-106a, hsa-mir-106b, hsa-mir-107, hsa-mir-10a, hsa-mir-10b,
hsa-mir-122, hsa-mir-124-1, hsa-mir-124-2, hsa-mir-124-3, hsa-mir-125a, hsa-mir-125b-1, hsa-mir-125b-2, hsa-mir-126, hsa-mir-127, hsa-mir-128-1, hsa-mir-128-2, hsa-mir-129-1, hsa-mir-129-2, hsa-mir-130a, hsa-mir-130b, hsa-mir-132, hsa-mir-133a-1, hsa-mir-133a-2, hsa-mir-133b, hsa-mir-134, hsa-mir-135a-1, hsa-mir-135a-2, hsa-mir-135b, hsa-mir-136, hsa-mir-137,
hsa-mir-138-1, hsa-mir-138-2, hsa-mir-139, hsa-mir-140, hsa-mir-141, hsa-mir-142, hsa-mir-143, hsa-mir-144, hsa-mir-145, hsa-mir-146a, hsa-mir-146b, hsa-mir-147b, hsa-mir-148a, hsa-mir-148b, hsa-mir-149, hsa-mir-150, hsa-mir-151a, hsa-mir-152, hsa-mir-153-1, hsa-mir-153-2, hsa-mir-154, hsa-mir-155, hsa-mir-15a, hsa-mir-15b, hsa-mir-16-1,
hsa-mir-16-2, hsa-mir-17, hsa-mir-181a-1, hsa-mir-181a-2, hsa-mir-181b-1, hsa-mir-181b-2, hsa-mir-181c, hsa-mir-181d, hsa-mir-182, hsa-mir-183, hsa-mir-184, hsa-mir-185, hsa-mir-186, hsa-mir-187, hsa-mir-188, hsa-mir-18a, hsa-mir-18b, hsa-mir-190a, hsa-mir-190b, hsa-mir-191, hsa-mir-192, hsa-mir-193a, hsa-mir-193b, hsa-mir-194-1, hsa-mir-194-2,
hsa-mir-195, hsa-mir-196a-1, hsa-mir-196a-2, hsa-mir-196b, hsa-mir-197, hsa-mir-198, hsa-mir-199a-1, hsa-mir-199a-2, hsa-mir-199b, hsa-mir-19a, hsa-mir-19b-1, hsa-mir-19b-2, hsa-mir-200a, hsa-mir-200b, hsa-mir-200c, hsa-mir-202, hsa-mir-203a, hsa-mir-204, hsa-mir-205, hsa-mir-206, hsa-mir-208b, hsa-mir-20a, hsa-mir-20b, hsa-mir-21, hsa-mir-210,
hsa-mir-214, hsa-mir-215, hsa-mir-216a, hsa-mir-216b, hsa-mir-217, hsa-mir-218-1, hsa-mir-218-2, hsa-mir-219a-1, hsa-mir-219a-2, hsa-mir-22, hsa-mir-221, hsa-mir-222, hsa-mir-223, hsa-mir-224, hsa-mir-23a, hsa-mir-23b, hsa-mir-24-1, hsa-mir-24-2, hsa-mir-25, hsa-mir-26a-1, hsa-mir-26a-2, hsa-mir-26b, hsa-mir-27a, hsa-mir-27b, hsa-mir-28,
hsa-mir-296, hsa-mir-298, hsa-mir-299, hsa-mir-29a, hsa-mir-29b-1, hsa-mir-29b-2, hsa-mir-29c, hsa-mir-300, hsa-mir-301a, hsa-mir-301b, hsa-mir-302a, hsa-mir-302b, hsa-mir-302c, hsa-mir-302d, hsa-mir-30a, hsa-mir-30b, hsa-mir-30c-1, hsa-mir-30c-2, hsa-mir-30d, hsa-mir-30e, hsa-mir-31, hsa-mir-32, hsa-mir-320a, hsa-mir-323a, hsa-mir-323b,
hsa-mir-324, hsa-mir-326, hsa-mir-328, hsa-mir-329-1, hsa-mir-329-2, hsa-mir-330, hsa-mir-331, hsa-mir-335, hsa-mir-337, hsa-mir-338, hsa-mir-339, hsa-mir-33a, hsa-mir-33b, hsa-mir-340, hsa-mir-342, hsa-mir-345, hsa-mir-34a, hsa-mir-34b, hsa-mir-34c, hsa-mir-361, hsa-mir-362, hsa-mir-363, hsa-mir-365a, hsa-mir-365b, hsa-mir-367,
hsa-mir-369, hsa-mir-370, hsa-mir-371a, hsa-mir-372, hsa-mir-373, hsa-mir-374a, hsa-mir-374b, hsa-mir-375, hsa-mir-376a-1, hsa-mir-376a-2, hsa-mir-376b, hsa-mir-376c, hsa-mir-377, hsa-mir-378a, hsa-mir-379, hsa-mir-380, hsa-mir-381, hsa-mir-382, hsa-mir-383, hsa-mir-409, hsa-mir-410, hsa-mir-411, hsa-mir-421, hsa-mir-422a, hsa-mir-423,
hsa-mir-424, hsa-mir-425, hsa-mir-429, hsa-mir-431, hsa-mir-432, hsa-mir-433, hsa-mir-449a, hsa-mir-449b, hsa-mir-450a-1, hsa-mir-450a-2, hsa-mir-450b, hsa-mir-451a, hsa-mir-452, hsa-mir-454, hsa-mir-455, hsa-mir-483, hsa-mir-484, hsa-mir-485, hsa-mir-486-1, hsa-mir-487a, hsa-mir-487b, hsa-mir-488, hsa-mir-489, hsa-mir-490, hsa-mir-491,
hsa-mir-493, hsa-mir-494, hsa-mir-495, hsa-mir-496, hsa-mir-497, hsa-mir-498, hsa-mir-499a, hsa-mir-500a, hsa-mir-501, hsa-mir-502, hsa-mir-503, hsa-mir-504, hsa-mir-505, hsa-mir-507, hsa-mir-508, hsa-mir-509-1, hsa-mir-509-2, hsa-mir-509-3, hsa-mir-510, hsa-mir-512-1, hsa-mir-512-2, hsa-mir-513a-1, hsa-mir-513a-2, hsa-mir-514a-1, hsa-mir-514a-2,
hsa-mir-514a-3, hsa-mir-515-1, hsa-mir-515-2, hsa-mir-516a-1, hsa-mir-516a-2, hsa-mir-516b-1, hsa-mir-516b-2, hsa-mir-517a, hsa-mir-517c, hsa-mir-518a-1, hsa-mir-518a-2, hsa-mir-518b, hsa-mir-518c, hsa-mir-518d, hsa-mir-518e, hsa-mir-518f, hsa-mir-519a-1, hsa-mir-519a-2, hsa-mir-519b, hsa-mir-519c, hsa-mir-519d, hsa-mir-519e, hsa-mir-520a, hsa-mir-520c, hsa-mir-520d,
hsa-mir-520g, hsa-mir-521-1, hsa-mir-521-2, hsa-mir-522, hsa-mir-523, hsa-mir-524, hsa-mir-525, hsa-mir-526a-1, hsa-mir-526a-2, hsa-mir-526b, hsa-mir-527, hsa-mir-532, hsa-mir-539, hsa-mir-541, hsa-mir-542, hsa-mir-543, hsa-mir-544a, hsa-mir-545, hsa-mir-548a-1, hsa-mir-548a-2, hsa-mir-548a-3, hsa-mir-548b, hsa-mir-548c, hsa-mir-548d-1, hsa-mir-548d-2,
hsa-mir-550a-1, hsa-mir-550a-2, hsa-mir-551b, hsa-mir-556, hsa-mir-561, hsa-mir-570, hsa-mir-574, hsa-mir-576, hsa-mir-579, hsa-mir-582, hsa-mir-584, hsa-mir-589, hsa-mir-590, hsa-mir-593, hsa-mir-597, hsa-mir-598, hsa-mir-615, hsa-mir-616, hsa-mir-618, hsa-mir-624, hsa-mir-625, hsa-mir-627, hsa-mir-628, hsa-mir-629, hsa-mir-636,
hsa-mir-642a, hsa-mir-651, hsa-mir-652, hsa-mir-653, hsa-mir-654, hsa-mir-655, hsa-mir-660, hsa-mir-665, hsa-mir-671, hsa-mir-7-1, hsa-mir-7-2, hsa-mir-7-3, hsa-mir-708, hsa-mir-744, hsa-mir-758, hsa-mir-760, hsa-mir-873, hsa-mir-874, hsa-mir-875, hsa-mir-876, hsa-mir-877, hsa-mir-885, hsa-mir-887, hsa-mir-888, hsa-mir-889,
hsa-mir-890, hsa-mir-891a, hsa-mir-891b, hsa-mir-892a, hsa-mir-892b, hsa-mir-9-1, hsa-mir-9-2, hsa-mir-9-3, hsa-mir-92a-1, hsa-mir-92a-2, hsa-mir-92b, hsa-mir-93, hsa-mir-95, hsa-mir-96, hsa-mir-98, hsa-mir-99a, hsa-mir-99b
